Organism: Homo sapiens
Source: Harmonizome
Statements describing functions of genes distilled from biomedical publications

FBXW7, H3-4 (cdk8mediator)
GADD45A, GADD45B, GADD45G (tissuecell)
AHR, CDC37, CSK (cdc37containing)
ERBB2, ERCC1, MC2R, TMPRSS2 (ctc)
DOCK7, RAC1 (cdc42rac)
DKK3, NCAM1 (ganglioneuromas)
CDC42, TNK2 (cdc42associated)
ACADS, ADIPOR1, CAPN10, FOXA2, GIP, IGF1 (glucosetolerant)
ADAM9, MIR126 (mir126adam9)
APOB, HSPA5, LDLR, PCSK9, SORT1, VCP (b100)
ANLN, CIT (citk)
IL18, TRIOBP (filamentousactin; A two-stranded helical polymer of the protein actin. (Gene Ontology, GO_0031941))
CAMK2G, INS, SET (phosphatase2a)
BRAF, IFNG, MAP2K1, TBX21 (hairycell)
MIR195, MIR497 (mir195497)
MIR1260A, MIR26A1, MIR335, MIR576, MIR628, MIR664A (mir1260)
MIR125B1, S1PR1 (mir125b13p)
GIPC1, ITGA5, ITGA6, TGFB1 (tip2gipc)
AGT, REN (systemupregulation)
ADAM17, CD40, SELL, TIMP2, TIMP3 (factoralphaconverting)
EGFR, KRAS, NFKBIA, PIK3CA, RUNX3 (egfrkras)
MIR1285-1, TP53 (mir1285)
CASP8, RAC1, TLR4, TIPE2 (tipe2)
CRP, FABP2 (moderatefat)
RNASE3, STAT3 (granulederived)
AIRE, CHRNA1, GHRLOS, MITF, NOX1, PLCZ1 (tissuerestricted)
CSK, PAG1, SRC (cskmediated)
PDYN, REST (brainmental)
AMIGO2, IGFBP3, ITGB5, MRC2 (adhesionmigration)
CDC7, CDK2, CINP (cdc7dependent)

Collection: GeneRIF Biological Term Annotations
